Organism: Mus musculus
Source: miEAA, miRTarBase mature

microRNAs (10):
mmu-miR-223-3p, mmu-miR-30e-5p, mmu-miR-30d-5p, mmu-miR-30c-5p, mmu-miR-802-5p, mmu-miR-30a-5p, mmu-miR-344f-5p, mmu-miR-384-5p, mmu-miR-26a-5p, mmu-miR-30b-5p

microRNA set: Pgr
